Panel: Macrocephaly_Megalencephaly
Species: Homo sapiens
Database: PanelApp Australia gene panels (green: diagnostic grade; amber: borderline; red: low evidence)
Description: This panel was developed and is maintained by VCGS.
Parent terms: is a Dysmorphic and congenital abnormality syndromes

Genes on the panel (152):
- A2ML1: red, (monoallelic; Noonan syndrome) PMID:24939586 PMID:25862627
- ABCC9: green, (unknown)
- ABI2: amber, (monoallelic; Neurodevelopmental disorder, MONDO:0700092, ABI2-related) PMID:40475134
- AGA (aspartylglucosaminidase): green, (biallelic; Aspartylglucosaminuria, MIM# 208400; MONDO:0008830) PMID:1703489 PMID:1904874
- AKT1: red, (monoallelic; Cowden syndrome 6, MIM#615109) PMID:23246288
- AKT3: green, (monoallelic; Megalencephaly-polymicrogyria-polydactyly-hydrocephalus syndrome 2 (MIM#615937)) PMID:28969385
- AMER1: green, (unknown)
- ANKH: green, (unknown)
- ARSB (arylsulfatase B): green, (unknown)
- ASPA: green, (unknown)
- ASXL2: green, (monoallelic; Shashi-Pena syndrome, MIM# 617190) PMID:27693232 PMID:33751773
- ATP7A (ATPase copper transporting alpha): green, (x-linked; Menkes disease MIM#309400)
- ATXN2L: amber, (monoallelic; macrocephaly; intellectual disability) PMID:33283965 PMID:33057194
- AXIN1 (axin 1): green, (biallelic; Craniometadiaphyseal osteosclerosis with hip dysplasia, MIM# 620558)
- BRAF: green, (unknown)
- BRWD3: green, (x-linked; Intellectual developmental disorder, X-linked 93; OMIM # 300659)
- CA2 (carbonic anhydrase 2): green, (unknown)
- CACNA1E: green, (monoallelic; Epileptic encephalopathy, early infantile, 69	618285)
- CBL: green, (unknown)
- CCND2: green, (unknown)
- CDKN1C: green, (unknown)
- CHD1: amber, (monoallelic; intellectual disability; macrocephaly) PMID:28866611
- CHD3: green, (monoallelic; Snijders Blok-Campeau syndrome, MONDO:0032600) PMID:30397230
- CHD4: green, (monoallelic; Sifrim-Hitz-Weiss syndrome (MIM#617159)) PMID:31388190 PMID:27616479
- CHD8: green, (unknown)
- CLCN7: green, (unknown)
- CTR9: green, (monoallelic; Neurodevelopmental disorder (MONDO:0700092), CTR9 related; Macrocephaly) PMID:35499524 PMID:35717577
- CTSA: green, (unknown)
- CTSK: green, (unknown)
- D2HGDH: green, (unknown)
- DICER1: green, (monoallelic; DICER1 syndrome, MONDO:0017288) PMID:27441995
- DIS3L2: green, (unknown)
- DNMT3A: green, (monoallelic; Tatton-Brown-Rahman syndrome, OMIM# 615879) PMID:24614070
- EED: green, (unknown)
- EEF2: green, (monoallelic; Neurodevelopmental disorder; macrocephaly) PMID:33355653
- EZH2: green, (monoallelic; Weaver syndrome MIM#277590) PMID:29244146 PMID:23865096
- FAM20C: red, (unknown)
- FERMT3: green, (unknown)
- FIBP: green, (biallelic; Thauvin-Robinet-Faivre syndrome, MIM#617107) PMID:40099975 PMID:37876348
- FUCA1: green, (unknown)
- GALC: green, (unknown)
- GALNS: green, (unknown)
- GATAD2B: green, (monoallelic; Mental retardation, autosomal dominant 18, OMIM # 615074)
- GCDH: green, (unknown)
- GFAP: green, (unknown)
- GLB1: green, (unknown)
- GLI3 (GLI family zinc finger 3): green, (unknown)
- GNPTAB (N-acetylglucosamine-1-phosphate transferase subunits alpha and beta): green, (unknown)
- GNPTG: green, (unknown)
- GNS: green, (unknown)
- GPC3: green, (unknown)
- GPRC5B: green, (monoallelic; Megalencephalic leukoencephalopathy with subcortical cysts 3 MIM#620447) PMID:37143309
- GUSB: green, (unknown)
- HERC1: green, (biallelic; MACROCEPHALY, DYSMORPHIC FACIES, AND PSYCHOMOTOR RETARDATION OMIM#617011) PMID:27108999 PMID:26153217
- HEXA: green, (unknown)
- HEXB: green, (unknown)
- HGSNAT: green, (biallelic; Mucopolysaccharidosis type IIIC (Sanfilippo C), MIM# 252930; MONDO:0009657) PMID:31536183
- HRAS: green, (unknown)
- HYAL1: red, (biallelic; Mucopolysaccharidosis type IX, MIM# 601492; MONDO:0011093) PMID:10339581 PMID:18344557
- IDS: green, (unknown)
- IDUA: green, (unknown)
- IKBKG: green, (unknown)
- KDM6B: green, (monoallelic; Neurodevelopmental disorder with coarse facies and mild distal skeletal abnormalities MIM#618505)
- KIF7: green, (unknown)
- KLHL13 (kelch like family member 13): green, (x-linked; Neurodevelopmental disorder, MONDO:0700092, KLHL13-related)
- KMT2E: green, (unknown)
- KPTN: green, (biallelic; Mental retardation, autosomal recessive 41 (MIM#615637)) PMID:24239382 PMID:32358097
- KRAS: green, (unknown)
- L2HGDH: green, (unknown)
- LEMD3: green, (unknown)
- LRP5: green, (unknown)
- LZTR1 (leucine zipper like post translational regulator 1): green, (unknown)
- MAN2B1: green, (unknown)
- MANBA: green, (unknown)
- MAP2K1: green, (unknown)
- MAP2K2: green, (unknown)
- MAX: amber, (monoallelic; Polydactyly-macrocephaly syndrome, MIM# 620712) PMID:38141607
- MCOLN1: green, (unknown)
- MED12: green, (unknown)
- MLC1: green, (biallelic; Megalencephalic leukoencephalopathy with subcortical cysts OMIM#604004) PMID:11254442 PMID:18757878
- MTOR: green, (unknown)
- MYCN: green, (monoallelic; Megalencephaly-polydactyly syndrome, MIM# 620748) PMID:30573562 PMID:37710961
- MYT1L: green, (monoallelic; intellectual disability; macrocephaly)
- NAGA: green, (unknown)
- NAGLU (N-acetyl-alpha-glucosaminidase): green, (unknown)
- NEU1: green, (unknown)
- NF1: green, (unknown)
- NFIB: green, (monoallelic; Macrocephaly, acquired, with impaired intellectual development, MIM#618286) PMID:30388402
- NFIC: green, (monoallelic; Neurodevelopmental disorder, MONDO:0700092, NFIC-related) PMID:42498698
- NFIX: green, (unknown)
- NRAS (NRAS proto-oncogene, GTPase): green, (unknown)
- NSD1: green, (unknown)
- OFD1: green, (unknown)
- OSTM1: green, (unknown)
- PAK1 (p21 (RAC1) activated kinase 1): green, (monoallelic; Intellectual developmental disorder with macrocephaly, seizures, and speech delay (MIM#618158)) PMID:37820543
- PDGFRB: red, (unknown)
- PHF6: green, (unknown)
- PIK3CA (phosphatidylinositol-4,5-bisphosphate 3-kinase catalytic subunit alpha): green, (unknown)
- PIK3R2: green, (unknown)
- PLEKHM1: green, (unknown)
- PPP1CB (protein phosphatase 1 catalytic subunit beta): green, (unknown)
- PPP2R1A: green, (monoallelic; Mental retardation, autosomal dominant 36, MIM#616362; Microcephaly-corpus callosum hypoplasia-intellectual disability-facial dysmorphism syndrome, MONDO:001460) PMID:26168268
- PPP2R5C: green, (monoallelic; Houge-Janssens syndrome 4, MIM# 621185) PMID:25972378
- PPP2R5D: green, (monoallelic; Houge-Janssens syndrome 1, MIM#616355) PMID:34448180
- PSAP: green, (unknown)
- PTCH1: green, (unknown)
- PTCH2: red, (monoallelic; Basal cell nevus syndrome, MIM#109400) PMID:30820324 PMID:23479190
- PTEN: green, (unknown)
- PTH1R: green, (unknown)
- PTPN11: green, (unknown)
- RAB34: red, (unknown)
- RAB5C (RAB5C, member RAS oncogene family): green, (monoallelic; Neurodevelopmental disorder MONDO:0700092, RAB5C-related)
- RAF1: green, (unknown)
- RASA2: red, (unknown) PMID:25049390 PMID:30311384
- RASGRP2: green, (unknown)
- RHEB: green, (monoallelic; Neurodevelopmental disorder MONDO:0700092, RHEB-related) PMID:31337748 PMID:29051493
- RIN2: green, (unknown)
- RIT1: green, (unknown)
- RNF125: green, (unknown)
- RNF135: red, (unknown)
- RRAS: red, (monoallelic; Noonan syndrome, MONDO:0018997) PMID:24705357 PMID:32815881
- SETD2: green, (monoallelic; Luscan-Lumish syndrome, MIM#616831) PMID:29681085
- SGSH: green, (unknown)
- SHOC2: green, (unknown)
- SLC17A5: green, (unknown)
- SLC25A1: green, (unknown)
- SNX10: green, (unknown)
- SOS1: green, (unknown)
- SOS2: green, (unknown)
- SOST: green, (unknown)
- SPRED1: green, (monoallelic; Legius syndrome, MIM# 611431) PMID:17704776 PMID:19366998
- STRADA: green, (unknown)
- STT3A: green, (both monoallelic and biallelic; Congenital disorder of glycosylation, type Iw, AR, OMIM #615596; Congenital disorder of glycosylation, type Iw, autosomal dominant, MIM# 619714) PMID:23842455
- SUFU: green, (unknown)
- SUZ12: green, (monoallelic; Imagawa-Matsumoto syndrome, MIM# 618786) PMID:31736240 PMID:28229514
- TAOK1: green, (monoallelic; Developmental delay with or without intellectual impairment or behavioural abnormalities, MIM#619575; Intellectual disability) PMID:31230721
- TBC1D7: green, (biallelic; Macrocephaly/megalencephaly syndrome, autosomal recessive, MIM# 248000) PMID:24515783 PMID:23687350
- TBCK: green, (unknown)
- TCF20: green, (unknown)
- TCIRG1: green, (unknown)
- TET3: amber, (both monoallelic and biallelic (but biallelic mutations cause a more severe disease form); Beck-Fahrner syndrome	MIM#618798)
- TGFB1: green, (unknown)
- TNFRSF11A: green, (unknown)
- TNFSF11: green, (unknown)
- TRAF7: green, (monoallelic; Cardiac, facial, and digital anomalies with developmental delay, MIM# 618164) PMID:32376980
- TRIO: green, (monoallelic; Intellectual developmental disorder, autosomal dominant 44, with microcephaly MIM#617061; Intellectual developmental disorder, autosomal dominant 63, with macro) PMID:28928363
- TYROBP: green, (unknown)
- VCP: green, (monoallelic; Neurodevelopmental disorder (MONDO: 0700092), VCP-related)
- WDFY3: amber, (monoallelic; Neurodevelopmental disorder with macrocephaly) PMID:31327001
- ZBTB7A: green, (monoallelic; Macrocephaly, neurodevelopmental delay, lymphoid hyperplasia, and persistent fetal hemoglobin (MIM#619769)) PMID:34515416 PMID:31645653
- ZDHHC9: green, (x-linked; Intellectual developmental disorder, X-linked, syndromic, Raymond type, MIM#	300799) PMID:29681091
- ZNRF3: green, (monoallelic; complex neurodevelopmental disorder MONDO:0100038) PMID:39168120
